Organism: Macaca mulatta
Source: Gene Ontology annotations
Aspect: molecular function
Evidence codes: IBA biological aspect of ancestor; IEA electronic annotation

Genes annotated directly (2):
- NUDT1 (nudix hydrolase 1): enables, IEA
- NUDT15 (nudix hydrolase 15): enables, IBA; IEA

GO term: 8-oxo-7,8-dihydrodeoxyguanosine triphosphate pyrophosphatase activity
Catalysis of the reaction: 8-oxo-7,8-dihydrodeoxyguanosine-triphosphate (8-oxo-dGTP) + H2O = 8-oxo-7,8-dihydrodeoxyguanosine phosphate (8-oxo-dGMP) + diphosphate. 8-oxo-dGTP is the oxidised form of the free guanine nucleotide and can act as a potent mutagenic substrate for DNA synthesis causing transversion mutations. 8-oxo-dGTPase hydrolyses 8-oxo-dGTP to its monophosphate form to prevent the misincorporation of 8-oxo-dGTP into cellular DNA.
Identifier: GO:0035539
Synonyms: 8-oxo-7,8-dihydro-2'-deoxyguanosine 5'-triphosphate pyrophosphohydrolase activity; 8-oxo-7,8-dihydro-deoxyguanosine triphosphate pyrophosphatase activity; 8-oxo-7,8-dihydrodeoxyguanosine triphosphatase activity; 8-oxo-dGTP pyrophosphohydrolase activity; 8-oxo-dGTPase activity
Parent terms: is a nucleoside triphosphate diphosphatase activity
